Regulon: GRF6 binding targets
Species: Arabidopsis thaliana
Database: Plant Cistrome DAP-seq (O'Malley et al. 2016)
Family: GRF
GEO sample: GSM1925319
Assay: DAP-seq on native, methylated leaf genomic DNA
Peaks: 6529
Target rule: peak summit from 1,000 bp upstream to 200 bp downstream of the gene start

Genes with a peak near their start (1202):
ABCI1, AT1G29710, AT5G33355, CFM3A, DGK4, AT2G43120, AT4G32700, AT4G38260, AT5G65950, AT2G47850, AT4G09520, AT3G01710, AT1G15060, AT2G37030, AT3G07470, AT1G77040, AT5G26848, AT3G20270, AT5G45410, MED22B, AT5G26850, AT1G54530, MIR831, MAKR2, AT4G23860,
AT3G54190, AT4G26670, AT1G16916, AT2G02835, RCI2B, AT1G67950, AT3G09590, AT1G09195, AT1G10100, AT3G22022, AT1G24290, AT2G24300, AT5G25330, AT2G31700, AT2G01130, AT4G38820, HUB1, XLG1, AT3G11990, AT1G21800, PRP4, AT1G29500, AT4G24025, AT1G10730, HAT3.1,
AT1G11410, PS1, AT2G41090, SCC3, AT2G40910, AT2G44010, AT3G61080, AT5G61240, AT5G45730, PIL6, AT1G07702, AT1G55280, PYR6, RR20, B160, NMNAT, AT5G55440, AT1G28570, AT1G53790, AT5G67610, AT2G41820, AT5G04520, AT4G28811, UPF3, AT1G56418,
PBA1, AT5G03990, PLIM2b, AT4G33905, AT5G58375, LSM2, ATSAC1B, AT1G20110, AT2G26090, VEL2, AT5G54950, AT3G44716, bZIP2, ELI3-2, AT5G49540, AT2G15320, OHP, AT2G38160, PRPL28, RLK, AT4G29410, AT5G59270, AT1G67400, DCP1, AT3G08640,
AT2G25570, GAPA-2, SCPL19, AT5G27220, AAT, ATL5, AT5G09711, RDM1, ACR3, AT3G49910, AT1G77010, MAP70-5, COL9, DCL3, AT3G62907, VAD1, AT5G01390, AT1G75740, AT5G65250, IDD1, POL, BBX17, AT2G21237, AT1G65160, AT1G06700,
MYB34, AT5G13760, CYP71B6, AT4G12690, AGD8, AT1G62120, AT5G57950, HEME1, RAD4, AT5G42010, OEP16-3, AT3G44190, MEE51, AT1G23200, AT1G69350, AT1G17090, AT1G34560, AT2G29810, DRL1, AT5G56220, AT1G09740, DR4, AT4G22790, AT4G27580, LTI65,
XTH19, AT5G62910, AT5G56850, AT4G01925, AT5G19300, AT5G27710, PAL4, NAC076, ATS1, AT2G38030, GulLO2, AT4G03340, AT1G05835, AT4G17470, GXM3, AT5G43030, AT1G12211, AT1G67130, SAUR21, iqd32, UBC11, GER3, CPL5, HAOX1, AT3G41761,
UTR2, AT2G28240, Z-ISO, AT1G03440, AT3G13140, AT3G58480, AT1G08040, SPT42, AT3G13150, CSN5B, GASA5, AT2G35733, AT1G74570, AT5G61300, RABA4B, COPT5, AT1G71180, AT2G29500, AT5G47570, ATAF1, AT3G26470, AT1G16790, HB26, AT4G38310, AT3G05270,
AT4G19090, AT2G37240, AT3G26490, AT1G76440, APY1, GATA15, AT3G46760, AT1G80510, AT1G08710, AT4G00520, SCY1, RAPTOR2, NTMC2T6.2, AT4G28770, AT5G65480, CYP72A7, AT5G61910, HAM2, AT1G22100, AT3G04140, AT4G31310, AT1G09680, AT4G31260, HUA1, AT2G28605,
AT2G19920, AT5G37860, AT2G32750, MFP1, PAP29, HPY2, AT1G62421, TET17, AT3G55470, AT3G10974, AT2G41160, AT2G44710, AT2G15980, AT3G50651, AT1G61460, AT3G13160, AT3G58165, AT4G14746, AT5G03550, APG1, GIP1, AT2G17850, AT5G52790, AT1G68600, AT2G34585,
APX5, AT5G27945, YSL4, AT5G61865, AT1G09794, AT3G10845, AT5G38760, AT2G18162, AT2G28810, MMH-1, SPS2F, AT3G23450, TOZ, AT5G13140, IDH-V, AT2G47710, AT1G23070, AT5G49180, BRX-LIKE3, AT3G44006, AT1G05780, PHB7, AT5G56990, AT1G33890, QWRF3,
AT3G10750, MBR1, AT1G74010, AT1G75880, AT5G26840, GlcNAc1pUT1, AT5G06470, AT4G33945, MEI1, WOX13, LAZ1, AHL18, MIR156h, AT5G44283, AT4G28160, AT4G28840, CIPK15, AT5G58450, ZYP1b, PGR3, AT5G57100, AFH14, AAE1, AT2G30930, AT1G24095,
MTM1, AT4G15030, SHN3, CAM8, AT5G28000, FOA1, HO4, ERD7, AT5G63020, AT3G07290, AT1G29730, AT4G08876, AT1G18770, SFH12, AT5G17280, AT1G30640, AT3G43833, AT3G58570, AT3G60210, AT1G05920, AT3G22670, NF-YC9, AT5G47928, AT5G01940, LSM6B,
AT1G14260, AT5G25580, AT4G38405, AT2G24800, ECIP1, AT1G18773, AT5G58680, AT2G20150, RTM2, RHS19, AT4G02610, AT4G34220, ATR1, ELP2, AT5G02870, NDA1, AT1G22520, AT1G60690, AT3G51500, PDIL2-3, MIR778, AT1G76550, KIN11, AT5G10880, AT2G42460,
AT1G61000, AT5G17780, AT1G29025, AT2G01600, AT2G31150, CYP77A9, AT1G54870, AT2G21520, AT2G24470, AT2G31985, AT1G31870, TPL, AT1G03940, AT1G76450, CYP71B37, HCEF1, AT1G73885, AT5G42825, ELF5A-3, AT5G40880, AT2G20230, AT1G33970, NFD6, NAKR2, AT3G54040,
ENODL14, AT2G33845, AT3G62560, BGAL15, AT4G30975, AT2G28230, ROS4, GSNAP, AT3G24110, AT1G73570, AT5G36200, AT1G21326, MYB109, AT1G27930, ABCG7, AT3G02890, AT1G06265, AT4G36430, AT3G60320, CEJ1, AT1G15120, AT4G00030, AGL21, AT1G53800, AT2G40113,
AT1G29420, AT5G59970, AT2G28990, GPX5, AT3G59320, AT1G09200, AT2G32650, RIP5, AT5G14130, NET2D, AT3G19120, WRKY31, APPR6, AT5G28920, GATA6, AT1G60740, PAP2, FEZ, ARA1, UGT76D1, GAD4, SMO2-2, TBL27, AT1G36992, CRK26,
AT2G47830, AT5G49430, AT1G32385, AT1G16830, FAH1, KIN1, AT3G56750, AT5G27760, AT4G13180, AT4G19191, XXT3, AT2G21290, TPP, SUN2, AOC4, LST8-1, ECT11, SS3, MYB105, AT4G25707, EMB2786, AT2G39020, SAUR27, THO5, IQD25,
AT2G29670, AT3G54200, CHR4, AT3G14040, AT1G07280, GRF9, AT5G49280, TAF13, AT1G68430, SYP112, TRFL3, AT1G73655, CSLD1, AT1G44125, AT5G55840, GDPD4, AT1G80780, AT3G13440, AT4G30970, AT1G10900, cPT5, PTAC17, AT4G18060, PERK8, AT1G58265,
CDF1, LAP6, AL7, AT1G20030, AT5G37430, AT3G14475, AT5G66970, AT2G28426, AT1G26640, PP2A, AT1G15885, AT1G14300, AT1G30430, AT2G34170, GOX3, AT4G35690, AT3G21480, COBL6, AT5G16380, AT2G40290, AT3G18720, AT2G35738, AT2G47844, AT4G38100, AT5G40250,
AT2G41950, AT1G77020, AT3G48800, MFDX2, LACS4, AT3G45440, AT2G40640, AT1G71430, AT3G44130, AT5G63070, AT1G08315, DGD2, AT3G21900, AT1G53340, GRXC1, AT3G02065, CYP71, PYR4, AT3G43110, AT3G60850, CSN5A, AT5G67000, AT5G08720, AT3G11720, AT4G16770,
HD1, VDAC2, AT1G75730, AT5G17190, RS41, AT3G21475, AT4G10320, ABCB12, AT2G36360, AT3G11325, AT3G48344, MIR860, AT4G21240, GG1, YSL8, DEG5, AT2G47970, AT2G43371, AT4G33865, ATG8F, ACO3, MSRB4, VRN1, AT4G35820, AT5G51770,
AT2G21980, AT2G24670, OFP2, AT4G20210, AT1G06515, AT3G23020, AT3G10260, RUS6, CPUORF7, AT5G01150, HBP1, SAUR28, AT1G22403, AT4G13030, AT1G49700, MAKR3, MRD1, AT1G03400, AT4G35710, AT1G06760, AT5G02730, KAO2, AT5G24200, AT1G06500, AT5G02740,
AT4G00585, AT4G26130, RNR2A, AT1G77370, AT1G51560, AT1G18980, AT5G34870, AT2G14288, AT5G22580, AT2G02750, MYA2, PORA, AT2G33890, AT3G24332, FBA5, AT4G12870, AT1G55450, AT1G78990, AT3G06340, AT4G39870, AT3G12950, AT2G28200, AT5G49920, AT2G43255, ABCA11,
AT5G62576, PSBP-1, AT5G46450, AT1G09290, SNF7.1, PDS1, AT5G09710, AT1G55175, AT3G15800, CRF1, RBP47B, CYP705A19, GRF5, VSP2, AT1G19840, AT1G13510, AT5G48530, PSK3, AtCaN2, AT3G58270, ARFA1B, AT1G47578, CAC3, CRF4, TBL15,
NDT1, AT5G58510, AT5G38070, AT5G54630, AT4G21890, CYP84A4, AT2G38730, AT5G53045, AT1G16250, AT2G19210, RABA1d, AT1G06260, AT4G20220, PUR4, PUT1, AT5G45240, EML1, AT1G01910, AT2G47010, AT4G15420, AT1G23830, AT5G49840, AT2G42330, AT1G06420, UBC32,
RAD23A, AT5G22875, VPS20.2, AT1G03230, PAP1, AT4G28775, NF-YB2, AT5G46610, AT4G12700, ZF2, AT2G07240, AT4G25435, AT5G51140, AT1G31940, NYE1, AT3G02120, AT3G58260, AT1G55460, AT1G74580, BOR4, ATERDJ3A, AT5G33330, AT3G07568, AT2G45720, AT3G14320,
CGL1, AT1G65180, AT3G53965, AT2G40925, CLE45, AT5G65015, AT3G06750, WCRKC2, AT1G61170, AT3G17270, HDA05, AT3G46770, SEC15A, AT1G27900, AT2G29600, AT2G41440, AT4G24610, EIF4E, AT4G24630, AT5G24220, AT1G11925, HEC1, AT1G73530, LCR39, AT2G01023,
AGAL2, AT5G55560, NF-YA7, MIR156a, SYN4, AT3G25030, UNE9, NAC016, AT2G22930, SEX4, ADG1, AT1G28090, AT3G10585, AT1G53410, bZIP, AT3G23550, AT1G75770, HMA1, AT4G04200, MIR158a, TCH4, HHP5, DFD, AT4G14805, AT3G16010,
AT2G42300, DAR3, PCNA1, AT5G03980, AT3G26340, MIR156b, AT5G08600, AT5G54940, AT1G55675, AT4G29990, ENOC, AT5G12190, MIR865, AT2G30105, AT4G09965, AT2G30700, AT2G25480, AT5G06210, AT1G73040, AT5G25570, AT2G34250, PHYE, AT1G02420, AT5G52940, AT4G09940,
AT3G50650, AT1G24440, MPK11, TCX2, AT2G34510, AT5G09560, AT2G36280, CYP76C6, AT1G27550, AT2G45020, AT3G56200, AT2G01370, UMAMIT37, MAN6, AT2G26610, BON2, AT4G16450, AT5G23410, AT5G62950, CLV1, SIGA, SCE1, 4CL2, AT4G24820, AT1G23000,
AT3G09890, AT3G08505, CYP71A20, AT3G24710, HB32, AT4G03000, ESP, AT4G38120, CAM2, AT4G03380, AT4G28780, AT1G56230, AT4G39140, AIRP2, AT2G21430, COBL7, AT2G42290, emb2004, PLP6, AT4G16060, AT2G33900, AT2G20690, AT3G29430, PRMT11, AT1G06250,
SNOR108, AT2G42710, DOF2, AT5G26990, AT5G59480, CKX1, VPS24.1, AT1G19170, OPT3, AT5G05985, AT3G11850, EXPA20, AT3G10815, AT1G69400, CRK27, AT3G09720, ASN3, AT2G22530, RPN12a, AT2G43390, ATBFRUCT1, AT2G27330, BEH2, AT1G45238, AT3G58280,
AT1G71420, AT1G60913, AT5G60590, AT3G14595, AT5G11425, AT1G78995, KIPK, AT5G63952, CYP705A23, QC, AT3G15350, AT5G60285, AT1G49015, AT4G01935, AT5G09630, AT2G24680, AT3G54240, TPP2, CYP72A13, AT4G03165, AT3G58540, AT1G61470, SWI2, VHA-A3, AT3G24490,
AT5G13410, PRT6, AT4G20150, AT2G35736, AT1G13050, AT3G53970, PD1, AT3G53990, AT4G38250, AT2G34380, CRB, AT4G19080, SHOC1, AT1G10310, IPT4, AT5G05350, AT5G15853, MPK2, PPT2, CLE40, AT4G22050, PEX19-1, AT3G03870, AT5G08760, AT1G19660,
AT2G41410, AT1G51540, AT4G12680, BAM2, ELF4-L2, AT1G18170, SDD1, AT3G45420, AKR4C11, AT1G68440, AT1G53710, WRKY50, AT1G21440, AT1G05960, NRP1, AT5G16250, AT3G62930, AT3G54630, AT3G53250, PAP14, AT4G25710, AT3G22100, AT3G51075, AT5G08220, AT2G36730,
WLIM2a, AT1G24580, AT1G05910, AT3G16300, AT2G46930, AT1G64628, AT3G10840, AT5G44286, CIP1, AT1G05980, AT1G21670, SUS1, AT5G06010, ERF15, AT4G26290, AT1G53345, AT4G18070, TET3, AT5G41960, AT5G01015, AT1G79770, HAT3, GMI1, AT1G27060, AT2G36370,
CPK26, OBP4, AT2G17845, GRF3, AT5G02690, SPL4, IAA34, CCR1, AT1G48570, PMD1, AT5G03330, PAC, AT1G73560, ROPGEF8, AT3G10970, AT5G05200, SSP4, BCAT3, NAC019, ZPR2, TET16, AT3G27550, AT1G52660, BBX8, LPP2,
AT5G01470, AT5G03285, UGT76E2, WAKL2, AT2G47640, AT1G78850, AT5G19680, AT3G03360, MAA3, CIB5, AT2G27580, AT1G07480, AT4G05380, AT1G01660, PCNA2, AT4G33490, AT1G68710, AT5G65580, BIM3, AT3G03500, ARF8, AT3G09580, AT4G29654, AT2G24310, EDA24,
AT3G03852, AT2G32070, AT1G09812, XCP2, HCF152, TAS2, AT4G39985, AT5G60290, AT2G34040, PUR5, AT5G59000, scpl48, AOP1, AT5G05960, GAD5, AT1G01225, CYS1, AT3G07480, ERL1, AT3G04997, AT2G31990, POB1, MIR168b, AT3G18180, IRX6,
AT2G27850, TOM20-4, AOAT2, WRKY72, PHIP1, AT4G11670, AT3G43520, AT4G03170, AT3G09730, AT4G38490, AT5G65840, AT1G33950, AT1G27420, AT2G14289, AT3G57220, AT1G27921, PIF7, AT4G08351, AT5G20200, AT5G66660, PAR1, bZIP75, AT2G44210, AT1G11950, CYP705A6,
AT2G32640, HB16, AT5G48690, HOS15, AT1G06510, LNO1, DDL, AT5G04210, AT3G53010, CYCA2;1, COPT3, AT1G54860, AT5G18362, AT1G07300, EHB1, GT18, AT3G03930, ftsh3, RAB7A, AT1G08845, BLH8, AT5G63440, AT1G33250, AT5G24620, AT1G13920,
ECHID, ATG12A, AT2G31460, GDH1, AT3G22183, AT4G16660, AT5G52220, AT3G14140, AT3G04200, AT1G30630, ELF9, AT5G41330, PSAG, AT3G16270, AT4G31020, UGT74D1, AT3G57810, AT5G66980, AT3G25221, AT1G09460, SHN1, AT4G32915, PDIL5-2, AT3G10820, AT3G20260,
AT5G61920, AT4G19970, AT5G11650, AT5G48750, AT3G26960, AT3G26350, TRX z, AT5G18340, ATNTH1, SDH2-1, AT1G10095, RAB18, AT1G56085, AT5G06440, AT1G14500, UBC2, AT1G01640, AT2G39805, AT1G26218, AT2G30990, AT4G04790, TET14, AT3G63540, BSL2, GPAT5,
CRF5, WNK10, U2.6, EDA30, AT1G51910, AT5G66180, AT4G37250, AT2G31740, RANGAP2, AT1G52490, AT2G18100, HIR2, AT5G10990, SNX2a, HSP17.6A, AT4G31830, ABCG41, AT5G38650, AT5G13610, AT5G02850, AT2G31440, AT2G39518, AT1G50190, AT1G74280, AT4G13245,
AT2G42835, AT5G54375, AT1G80170, AT3G06630, AT3G18260, CHY1, AT1G25570, AT2G04300, AT3G45560, AT3G08750, AT5G47420, AT2G39690, CPN60A, STP9, ADK, APL3, AT2G22600, AT4G07990, AT1G55546, AT3G08636, TAF15b, AT1G28040, AT4G24030, AT5G42910, MAPR3,
MYB110, AT1G03743, AT1G63470, ZIP4, AT5G01170, EDA5, AT1G64620, PLSP1, AT1G29350, YSL5, NAC017, AT1G32730, AT3G48810, OST1, AT1G60730, GAMMA CA1, AT1G77932, SCL8, AT1G72850, AT1G61330, AT2G18340, KDR, AT5G28150, STR16, AT4G14530,
EDM2, AT3G23940, AT1G13670, AT3G01560, AT5G60280, AT1G60060, PAB5, AT1G76330, AGO2, AT4G16105, AT4G33590, AT1G33340, NGA3, AT3G12620, AT3G13898, AT1G27850, MAP65-8, AT2G33420, AT1G75980, AT5G55125, NRPD4, PLMT, AT5G18800, XTH33, HEMG2,
MEF9, AT4G09430
